Brain expression cluster 53: Neurons - Mixed function
Homo sapiens, Human Protein Atlas

Genes (527):
AADAT, ABLIM2, ACVR1B, ADCY1, ADGRL2, ADRB1, AFG1L, AGBL4, AGR2, AMMECR1L, ANAPC4, ANKMY2, ANKRD24, ANKRD30B, APOH, ARHGAP32, ARHGAP39, ARL4A, ARMCX5, ART3, ARX, ASB2, ASTL, ASXL3, ATRNL1,
B3GALT2, BAIAP2L2, BASP1, BCL7A, BTBD8, BZW2, C1orf115, C2CD4D, C2orf78, C3orf49, C3orf80, C4orf54, C5orf34, C6orf58, C8orf90, CA11, CABP1, CABYR, CACNA1B, CACNA2D3, CAMK1G, CAMK2N1, CAMKK1, CCAR2, CCDC149,
CCDC158, CCK, CCKBR, CCL1, CCL17, CCNYL1, CD101, CDC6, CDH12, CDKL1, CEP57L1, CHD5, CHN1, CHRDL1, CIDEA, CLDN34, CLRN1, COL11A1, COL12A1, COL20A1, COL26A1, COL5A3, COX7A1, CPHXL, CRLF1,
CSMD1, CUX2, CXCL14, CYP3A4, CYP3A43, CYP3A7-CYP3A51P, CYTH3, DAPK3, DCBLD1, DDRGK1, DEPDC5, DHX35, DLGAP1, DLGAP2, DMTN, DNAJC5G, DOC2A, DOCK3, DPF1, DPP10, DPP4, DPT, DRP2, DSC1, DTX3,
DUX4, EFNA5, EML6, EMX1, ENSA, ENSG00000267561, ENSG00000267618, ENSG00000272297, ENSG00000282218, ENSG00000285304, ENSG00000285837, ENSG00000286015, ENSG00000289723, EPHB6, EPHX4, EPOP, ETS2, EVL, EXO1, FAHD2A, FAM131B, FAM162B, FAM163B, FAM240A, FAM47A,
FAM78B, FAM81A, FANCA, FATE1, FBXO33, FBXO40, FGF6, FGFR1OP2, FGL1, FHL2, FLRT2, FMN1, FOXP1, FPGT-TNNI3K, FREM2, FXYD2, FXYD7, GABRA1, GABRA4, GABRB2, GABRG2, GAS7, GCNT4, GFRA2, GLIS1,
GLUD2, GOLGA8M, GOLGA8S, GPR150, GPR21, GRHL2, GRIN2A, GRIP1, GRM5, GSDMB, GSTT2, GSTT2B, GYPA, GYPB, GYPE, H1-1, H4C6, HABP2, HAO2, HBM, HCN1, HDGFL1, HERC1, HERC6, HOPX,
HRH2, HS3ST2, HSD3B1, HSD3B2, HSPB3, HTR1E, HTR1F, HTR2A, HTR3B, HUNK, ID2, IER5L, IFNB1, IGSF8, IL12A, IPCEF1, IPO5, ISLR, ITGA11, ITPKA, JAK2, JCAD, KATNB1, KCNB1, KCNH1,
KCNH7, KCNIP3, KCNJ4, KCNS1, KCNS2, KCNT1, KCNV1, KCTD1, KCTD16, KHDRBS2, KHDRBS3, KIAA0513, KIAA1549L, KIF5A, KLHL38, KMO, KNG1, KRT16, KRT17, LAMB3, LDB2, LHX6, LINGO2, LMO4, LMO7,
LMTK2, LNX1, LOC730098, LPAR3, LRATD1, LRFN2, LRFN5, LRIT3, LRRC28, LRRC4, LRRC4C, LRRC53, LRRC8B, LRRK1, LRRK2, LRRTM3, LRRTM4, LRTM1, LRTM3, LTK, LY6D, LYPD8, LYRM4, LZTS1, LZTS3,
MAP1S, MAPK13, MAST4, MATK, MCF2L2, MCHR1, MCHR2, MEF2C, MEOX1, MET, MGAT5B, MLIP, MMP16, MOSMO, MPPED1, MRPS30, MT1HL1, MUC12, MYO10, MYOM2, MYSM1, MYT1L, NANOS3, NAV3, NCALD,
NCKIPSD, NDUFAF5, NECAB1, NELL1, NEURL3, NFYC, NGEF, NIPAL2, NKX1-2, NLK, NOS2, NPAS1, NPBWR2, NPM2, NPPA, NRAP, NRGN, NSUN6, NTN4, NUAK1, NUDT4, NUDT4B, NUP42, NWD2, OAF,
OGFR, OGT, OLFM1, OPN3, OPTN, OR13J1, OR14I1, OR1B1, OR1J1, OR1J4, OR1L1, OR1L3, OR1N1, OR1Q1, OR52E2, OSBPL10, OSBPL3, OSCAR, OTOGL, OTUD3, OXNAD1, PADI4, PDP1, PDZD2, PDZRN4,
PHACTR1, PHTF2, PI15, PI4KA, PIK3R1, PKD2L1, PKDCC, PKNOX2, PKP1, PLCB1, PLEKHA1, PLEKHM2, PLEKHS1, POC1A, POU6F2, PPP1R11, PPP1R16B, PRDM2, PRELID2, PREP, PRH1, PRKCB, PRMT8, PRR36, PTCHD4,
PTGES3L-AARSD1, PTGS2, PTPRT, PYDC2, QTMAN, R3HDM1, R3HDM2, RAB40C, RABIF, RAD51AP2, RALB, RAP1GAP2, RAP2A, RAPGEF2, RARB, RASA2, RASGRF2, RASL11B, RB1CC1, RBFOX1, RCOR2, RCVRN, RFX8, RGPD5, RGS20,
RGS4, RHEBL1, RHO, RND1, RORB, ROS1, RPRML, RPS6KC1, RRH, RSPO2, RTKN2, RUNDC1, RUSC2, RXFP1, SACK1D, SAMD13, SATB1, SATB2, SATL1, SCG3, SDR9C7, SEC16B, SEPSECS, SEPTIN11, SERF1A,
SERPINI1, SH2D1B, SH3GLB2, SH3RF2, SHC3, SHROOM2, SIK2, SIRT5, SKIDA1, SKP2, SLC22A10, SLC22A24, SLC22A9, SLC25A2, SLC25A37, SLC35F1, SLC35F3, SLC39A4, SLC43A1, SLC67A1, SLC6A7, SLCO4C1, SLITRK1, SLITRK5, SMIM2,
SMIM43, SMLR1, SMYD1, SNTG1, SORCS1, SOWAHB, SP8, SPARCL1, SPINT3, SPMAP2, SPMIP2, SPRED2, SRPK1, SSBP3, SSX2IP, ST6GAL2, STAMBPL1, STAT4, STEAP2, STMN1, STX1A, STYK1, STYXL2, SUGP2, SULT6B1,
SUSD5, SYN1, SYN3, SYTL2, TAF11L10, TAF11L11, TAF11L5, TAFA2, TAMALIN, TAS2R9, TBR1, TDG, TDO2, TESPA1, TEX29, TEX30, TEX48, TEX53, TFB1M, THEM5, THEMIS, THRB, TIAM2, TLN2, TMEM132B,
TMEM132D, TMEM268, TMEM39B, TNNC2, TNNI3K, TNNT2, TPO, TPX2, TRAV8-3, TRBJ1-1, TRBJ1-2, TRBJ1-3, TRBJ2-5, TRERF1, TRIM54, TRIM69, TSC22D1, TSC22D2, TSHZ3, TSNARE1, TSPAN7, TTC24, TTLL11, TULP2, TWIST1,
TYRO3, UBE2L5, UNC5A, USP17L11, USP43, VIPR1, VIPR2, VSIG1, VSIG2, VSNL1, VSTM2A, VSTM2B, WNT2B, WNT7A, ZBTB16, ZBTB22, ZFP69B, ZGLP1, ZKSCAN8P1, ZNF184, ZNF341, ZNF365, ZNF391, ZNF541, ZNF697,
ZNF98, ZSWIM7
